Organism: Homo sapiens
Source: Enrichr library Orphanet Augmented 2021
Set type: genes associated with a disease
Resource: http://www.orphadata.org/

Genes (102):
ACTN4 AKR7A2 APEH ARHGEF19 ATAD3A BCL2L12 CCDC102A CCDC74A CCDC74B CCHCR1 CDC20 CDK4 CHID1 CHST14 CPLANE2 DDOST DNAAF3 DNAAF5 DOLPP1 DPCD DPP3 DYNC2I2 ENKD1 FAM234A FAM86JP
FBXW9 FDXR FKBPL FUZ GANAB GIPC1 HDGF HDLBP HGH1 HMG20B HNRNPAB HNRNPUL1 HSPBP1 ICMT IPO4 ISYNA1 JMJD8 JPT2 LMNB2 LRRC45 LSM4 MARVELD1 MAZ MCAT MCM2
MKS1 MRPS34 NAT14 NELFB NME4 NR2F6 NT5DC2 NTHL1 PDAP1 PEX10 PHF13 PIERCE1 POC1A PPM1G PPP1R14B PRKCSH PTBP1 PTPA QARS RBM42 RECQL4 RFXANK RITA1 RUVBL2 SAC3D1
SAE1 SARS2 SIX5 SLC1A5 SLC25A1 SLC25A10 SLC2A4RG SLC4A2 STOML2 TEDC2 TK1 TRAF7 TRIM28 TSPAN17 TTLL12 TUBB4B TUBG1 UNC45A VANGL1 VCP WDR5 YIPF2 ZNF205 ZNF282 ZNF512B
ZNF768 ZWINT

Gene list: Caudal regression sequence ORPHA:3027
